Organism: Caenorhabditis elegans
Source: Alliance of Genome Resources disease annotations
Evidence codes: IEA electronic annotation

Associated genes (1):
- mua-3 (Transmembrane cell adhesion receptor mua-3): implicated via orthology, IEA based on FBN1 (Hsa)

Disease: stiff skin syndrome
A skin disease characterized by hard, thick skin, usually over the entire body, limiting joint mobility and causing flexion contractures that has material basis in heterozygous mutation in the FBN1 gene on chromosome 15q21.1.
Identifier: DOID:0111561
Synonyms: SSKS
Parent terms: is a autosomal dominant disease; is a syndrome; is a Contracture; is a Genetic Skin Diseases
